Torticollis familial
Homo sapiens, Enrichr library Rare Diseases GeneRIF Gene Lists

Set type: genes associated with a disease
Resource: https://www.ncbi.nlm.nih.gov/gene/about-generif

Genes (11):
- ANO3 (anoctamin 3)
- CACNA1A (calcium voltage-gated channel subunit alpha1 A)
- CIZ1 (CDKN1A interacting zinc finger protein 1)
- COX20 (cytochrome c oxidase assembly factor COX20)
- DYT7 (dystonia 7, torsion (autosomal dominant))
- GNAL (G protein subunit alpha L)
- PRRT2 (proline rich transmembrane protein 2)
- SGCE (sarcoglycan epsilon)
- TBP (TATA-box binding protein)
- TGM6 (transglutaminase 6)
- TOR1A (torsin family 1 member A)
